# X-linked lissencephaly 1

Organism: Rattus norvegicus
Source: Alliance of Genome Resources disease annotations
Evidence codes: IEA electronic annotation

A lissencephaly characterized by classic lissencephaly and intellectual disability in males that has material basis in mutation in DCX on chromosome Xq23.

Associated genes (1):
- Dcx (doublecortin): implicated via orthology, IEA based on DCX (Hsa)

Identifier: DOID:0112239
Synonyms: DCX-RELATED DISORDER; lissencephalies type 1; lissencephaly 1; lissencephaly type 1; lissencephaly type 1 due to doublecortin gene mutation; LISX1
Parent terms: is a lissencephaly; is a X-linked monogenic disease
